Organism: Homo sapiens
Source: miEAA, miRTarBase mature

microRNAs (5):
- hsa-miR-1-3p
- hsa-miR-16-5p
- hsa-miR-30a-5p
- hsa-miR-375-3p
- hsa-miR-497-5p

microRNA set: KCNN4
